Colon_Iizaka02_02genes
Homo sapiens, GeneSigDB

TABLE 3b List of Down-Regulated Genes by Both Sulindac and Aspirin in SW480 and SW948  but Not in SNU-C4 * Unknown genes contain genes such as ESTs and hypothetical proteins  whose function is unclear.

Tissue: Colon
Study organism: Human
Platform: Custom cDNA Array
Source paper: PMID 11906190, Table3b1

Genes (1):
CSNK2A1
